# X-linked distal spinal muscular atrophy 3

Organism: Caenorhabditis elegans
Source: Alliance of Genome Resources disease annotations
Evidence codes: IEA electronic annotation

A spinal muscular atrophy characterized by slowly progressive atrophy and weakness of distal muscles of hands and feet with absence of cognitive, pyramidal, or sensory impairment that has material basis in homozygous or hemizygous mutation in ATP7A on Xq21.1.

Associated genes (1):
- cua-1 (P-type Cu(+) transporter): implicated via orthology, IEA based on ATP7A (Hsa), Atp7a (Mmu)

Identifier: DOID:0111196
Synonyms: ATP7A-related distal motor neuropathy; DSMAX; HMNX; SMAX3; X-linked dHMN3; X-linked distal hereditary motor neuronopathy
Parent terms: is a X-linked recessive disease; is a spinal muscular atrophy
